autosomal recessive nonsyndromic deafness 79
Homo sapiens, Rat Genome Database disease ontology annotations

An autosomal recessive nonsyndromic deafness that is characterized by prelingual onset with severe to profound, stable hearing loss and has material basis in mutation in the TPRN gene on chromosome 9q34.

Identifier: DOID:0110526
Synonyms: autosomal recessive deafness 79; autosomal recessive nonsyndromic hearing loss 79; DFNB79; TPRN-related condition
Parent terms: is a autosomal recessive nonsyndromic deafness
Evidence codes: EXP inferred from experiment; IAGP association of genotype and phenotype; ISS sequence or structural similarity

Genes annotated directly (1):
- TPRN (taperin): EXP from CTD; IAGP from ClinVar; IAGP from OMIM; 6 more
